GO term: inactive sex chromosome
Species: Homo sapiens
Database: Gene Ontology annotations
Description: A sex chromosome that has been inactivated.
Identifier: GO:0098577
Synonyms: inactivated sex chromosome
Parent terms: is a sex chromosome
Aspect: cellular component
Evidence codes: IDA direct assay; IEA electronic annotation

Genes annotated directly (1):
- HNRNPU (heterogeneous nuclear ribonucleoprotein U): located in, IDA PMID:14608463; IEA
